# Ache

Organism: Homo sapiens
Source: DisGeNET, all sources
Class: Sign or Symptom

Score 0.3 or more (49):
ADM AKT1 ALB AQP1 AVP BDKRB1 BDKRB2 CACNA2D1 CNR1 COMT CRH CSF2 CSF3 DRD2 EDN1 GCH1 GRIN1 HCRT HGF NRG1 HOXD1 HRH1 HTR1A HTR7 IFNA2
IL1RN IL2 KNG1 NPPA NPPB NPR1 NTSR1 OPRK1 OXT PDYN PENK PNOC POMC SLC9A1 TAC1 TNF TRH VIP TRPV1 TRPA1 HTR3B PROKR1 PLCB1 DISC1

Score 0.1 to 0.3 (1):
- ABCB1 (ATP binding cassette subfamily B member 1)

UMLS: C0234238
